# increased liver adenoma incidence

Organism: Mus musculus (genes given as human orthologs)
Source: Harmonizome dataset MPO Gene-Phenotype Associations
Set type: phenotype
Association: gene-phenotype associations from phenotyping studies of knockout mice
Measurement: association by various assays depending on phenotype

greater than the expected number of a benign epithelial neoplasm with a glandular organization arising in the liver, occurring in a specific population in a given time period (Mammalian Phenotype Ontology, MP_0003324)

Genes (15):
- AHR (aryl hydrocarbon receptor)
- BHLHA15 (basic helix-loop-helix family member a15)
- BHMT (betaine--homocysteine S-methyltransferase)
- CBX7 (chromobox 7)
- CCNDBP1 (cyclin D1 binding protein 1)
- ENTPD5 (ectonucleoside triphosphate diphosphohydrolase 5)
- FAH (fumarylacetoacetate hydrolase)
- GTF2IRD1 (GTF2I repeat domain containing 1)
- MSH2 (mutS homolog 2)
- NBN (nibrin)
- NR1H4 (nuclear receptor subfamily 1 group H member 4)
- PTEN (phosphatase and tensin homolog)
- STK11 (serine/threonine kinase 11)
- TRIM24 (tripartite motif containing 24)
- XPA (XPA, DNA damage recognition and repair factor)

Link: http://www.informatics.jax.org/searches/Phat.cgi?id=MP:0003324
